# sclerotome development

Organism: Homo sapiens
Source: Gene Ontology annotations
Aspect: biological process
Evidence codes: IEA electronic annotation; ISS sequence or structural similarity

The progression of the sclerotome over time, from its initial formation to the mature structure. The sclerotome is the portion of the somite that will give rise to a vertebra.

Genes annotated directly (2):
- SFRP2 (secreted frizzled related protein 2): involved in, ISS; IEA
- MEOX1 (mesenchyme homeobox 1): involved in, ISS; IEA

Identifier: GO:0061056
Parent terms: is a mesenchyme development; part of somite development
